# positive regulation of mitochondrial fission

Organism: Bos taurus
Source: Gene Ontology annotations
Aspect: biological process
Evidence codes: IBA biological aspect of ancestor; IEA electronic annotation

Any process that increases the rate, frequency or extent of mitochondrial fission. Mitochondrial fission is the division of a mitochondrion within a cell to form two or more separate mitochondrial compartments.

Genes annotated directly (4):
- PGAM5 (PGAM family member 5, mitochondrial serine/threonine protein phosphatase): involved in, IBA
- MUL1 (mitochondrial E3 ubiquitin protein ligase 1): involved in, IBA; IEA
- MIEF2 (mitochondrial elongation factor 2): involved in, IBA; IEA
- MFF (mitochondrial fission factor): involved in, IEA; IBA

Genes annotated directly: involved in, IEA (7):
- MISO1 (mitochondrial inner membrane subdomain organizer 1)
- RALBP1 (ralA binding protein 1)
- VPS35 (VPS35 retromer complex component)
- MCU (mitochondrial calcium uniporter)
- DNM1L (dynamin 1 like)
- SPIRE1 (spire type actin nucleation factor 1)
- MARCHF5 (membrane associated ring-CH-type finger 5)

Identifier: GO:0090141
Synonyms: positive regulation of mitochondrial division
Parent terms: is a positive regulation of organelle organization; is a positive regulation of developmental process; is a regulation of mitochondrial fission
Regulates: positively regulates mitochondrial fission
